Organism: Homo sapiens
Source: Harmonizome dataset Reactome Pathways 2014
Set type: pathway

Genes (70):
UBC, SKIL, CDK9, TGIF2, CDK8, TFDP2, NCOR2, STRAP, CCNT2, UBE2D1, MTMR4, TGFBR1, TRIM33, SMAD3, USP9X, UBE2M, MEN1, TGFB1, RHOA, UCHL5, NCOR1, CCNT1, SMAD7, RNF111, RBL1,
PARP1, SMAD4, BAMBI, CBL, UBB, RPS27A, USP15, SKI, PPP1R15A, PPM1A, ZFYVE9, TGIF1, SP1, UBE2D3, HDAC1, FURIN, FKBP1A, SERPINE1, CGN, XPO1, UBA52, MYC, PPP1CB, WWTR1, SMURF2,
E2F4, JUNB, CDKN2B, PARD3, CCNC, ARHGEF18, NEDD8, STUB1, PPP1CA, TFDP1, PRKCZ, PPP1CC, SMURF1, SMAD2, TGFBR2, PARD6A, E2F5, PMEPA1, F11R, NEDD4L

Gene set: Signaling by TGF-beta Receptor Complex
Link: http://www.reactome.org/PathwayBrowser/#/R-HSA-170834
